ZNF214 (zinc finger protein 214)
Homo sapiens, ChEA3 tissue library, urinary

Content: genes co-expressed with the factor in samples of this tissue

Co-expressed genes (300):
NUDT21, ELMOD2, OPCML, POLR2M, BBS10, GUCY1B1, PNMA8A, LAMA1, SEMA3D, HSDL1, ZNF770, SIKE1, RAP2A, EIF3M, RAB11FIP2, MTNAP1, ZNF189, SMARCAD1, UBTD2, FRAS1, ZSCAN26, GPRASP2, KLHL13, JADE3, SAMTOR,
ZFP1, FLRT3, BLOC1S5, TIGD7, SLC39A10, SLC25A46, ADGRL2, MATCAP2, CGGBP1, EPHA7, DOK6, TCAF1, DCPH1, MIB1, MSANTD4, GOPC, ZNF510, C5orf24, RCBTB1, CSTF2T, FBN2, NUCKS1, EIF4B, ADGRL3, ERBB4,
OCA2, DHX9, STOX1, ZBTB10, DHX40, GPC6, FREM1, SSX2IP, RAD21, ATXN7L3B, CFAP43, SKIC3, PYGO1, ARMC3, THNSL1, ARL5B, PABPC4L, IMPACT, LANCL1, RANBP6, IL17RD, TXNDC16, ODC1, CFAP52, ELP1,
H2AZ2, PLRG1, THAP12, PLCH1, KLF12, PCDH18, NOTCH2, HNRNPK, TRUB1, LRRC9, ATAD1, USP51, MBLAC2, RTL6, KLHL1, FAM8A1, GJA3, C6orf118, DACH1, RASSF8, CRISPLD1, PTAR1, TIA1, PTPRG, RP11-366M4.14,
TMEM167A, PJA1, ZNF300, DSEL, XRCC5, EPHA4, HSBP1, EIF3E, FAM169A, RAVER2, MED23, ZBTB26, KIRREL2, EXTL2, AASDHPPT, HOOK1, TMPO, PPP4R2, TSPAN3, KIAA1586, PFN2, TMEM237, SMARCE1, CRNKL1, TMEM263,
CSRNP3, ASNSD1, DZIP1, PIK3C2A, KLHL9, ZNF181, DCLRE1A, CACNA2D1, CADM1, NEDD1, MIER3, SRP9, FKTN, MAP3K7, GPC3, WDR35, LRPPRC, PANK3, ZNF112, ZNF354C, FREM2, ADD3, IFT52, CBX3, LGR4,
EPB41L5, MYEF2, ZNF449, SMAD9, WNK3, EIF3L, DZIP3, MAGT1, CNOT7, EFHC2, CEP57, HS2ST1, ZNF184, CLEC18B, MAP3K1, PTPRO, ZKSCAN2, TMEM170B, NFYB, ZW10, SULT1E1, SCUBE3, SMAD4, ADAMTS15, IPO7,
FUBP1, FERMT2, HNRNPC, ZNF594, LRRC40, ZBTB34, GRIN2A, CDC23, KIF15, MRPL50, AGGF1, PRTFDC1, ZNF287, MSH6, HMGN3, GFM2, MANEA, NUP160, SOCS6, TFAM, VCAN, PRTG, IPO5, SMC2, ZNF12,
HMGN1, TNPO1, ZNF627, GDF11, HNRNPR, MYH10, CCDC8, ROBO2, BCLAF1, LCA5, API5, UNC5D, FSTL1, SEPTIN11, HACD3, CAAP1, MSANTD3-TMEFF1, EXOC5, PLAG1, COMMD2, LDHB, LRCH2, C18orf63, TSPAN12, ZDHHC17,
POLR2B, ZBED8L, OSBPL8, ST6GALNAC3, ALX1, C5orf15, HNF4G, ADAMTS16, ZNF146, CARMIL1, SMAD5, RP11-835E18.4, ZNF664, SMARCA5, USP1, DACH2, LZTFL1, RSPH4A, HNRNPDL, FAT4, CCNG1, SET, ADO, CACHD1, COPB1,
SPCS3, LHFPL3, CKAP5, ETNK1, NREP, C6orf120, ETAA1, IARS1, ARHGAP19, CUL4B, CUL5, DLAT, ZMYM4, NKAPD1, HSF2, SMARCA1, NAP1L1, C4orf46, PCSK1, TMEM184C, TCF12, HEPN1, PCDH20, WT1, SPART,
ADGRA3, C18orf54, C2CD5, OLFM3, AGTPBP1, ZNF92, HLTF, MACIR, CHML, N4BP2, DCAF7, ROBO1, NUDT12, NAALAD2, MAP9, SPIN1, PJA2, FAM199X, NOL11, TCEAL8, KLHL23, SLC16A1, PCDH9, GLT8D1, ALKBH8
